Gene list: Imatinib TTD 00008550
Species: Homo sapiens
Database: Enrichr library DSigDB
Set type: genes related to a drug: targets, kinase assay hits, perturbation signatures and literature links
Resource: http://tanlab.ucdenver.edu/DSigDB/DSigDBv1.0/

Genes (17):
ABL1, ABL2, AHR, BCR, DDR1, EYA2, IDH1, KIT, MAP4K2, NQO2, NR1H4, RAD52, SFN, SMAD3, SYK, TDP1, YES1
